Relations of Homo sapiens A4GALT in curated interaction databases, through Pathway Commons

A4GALT interacts with ABHD14A (IntAct/BioGRID) [PMID 26186194, 28514442, 33961781]; ABHD17B (IntAct/BioGRID) [PMID 26186194, 28514442, 33961781]; CANX (IntAct/BioGRID) [PMID 28514442, 33961781]; CFTR (IntAct) [PMID 35156780]; CILK1 (IntAct/BioGRID) [PMID 26186194, 28514442, 33961781]; CLGN (BioGRID) [PMID 33961781]; FCGRT (BioGRID) [PMID 26186194]; PLEKHB1 (BioGRID) [PMID 33961781]; PTGFRN (BioGRID) [PMID 26186194]; RAF1 (BioGRID) [PMID 36244648]; SLC39A9 (BioGRID) [PMID 33961781]; TGOLN2 (BioGRID) [PMID 35696571]; TOP3B (BioGRID) [PMID 35748872]; TRIM67 (BioGRID) [PMID 36215168]; VPS37C (BioGRID) [PMID 33961781].